Organism: Mus musculus
Source: MSigDB 2026.2.Mm, GO biological process

Members (15):
- Bcl6 (B cell leukemia/lymphoma 6)
- Cd160 (CD160 antigen)
- Cd27 (CD27 antigen)
- Cd46 (CD46 antigen, complement regulatory protein)
- Cd70 (CD70 antigen)
- Cd81 (CD81 antigen)
- Ebag9 (estrogen receptor-binding fragment-associated gene 9)
- Fgl2 (fibrinogen-like protein 2)
- Ighe (Immunoglobulin heavy constant epsilon)
- Il23a (interleukin 23, alpha subunit p19)
- Pck1 (phosphoenolpyruvate carboxykinase 1, cytosolic)
- St3gal1 (ST3 beta-galactoside alpha-2,3-sialyltransferase 1)
- Tnfrsf14 (tumor necrosis factor receptor superfamily, member 14 (herpesvirus entry mediator))
- Tnfsf4 (tumor necrosis factor (ligand) superfamily, member 4)
- Tsc1 (TSC complex subunit 1)

Gene set: GOBP_IMMUNOLOGICAL_MEMORY_PROCESS
immunological memory process
Exact source: GO:0090713
